Organism: Homo sapiens
Source: miEAA, miRTarBase mature

microRNAs (27):
hsa-let-7a-3p, hsa-let-7b-3p, hsa-let-7e-5p, hsa-let-7f-1-3p, hsa-let-7f-2-3p, hsa-miR-1185-1-3p, hsa-miR-1185-2-3p, hsa-miR-1227-3p, hsa-miR-122b-5p, hsa-miR-1257, hsa-miR-125a-3p, hsa-miR-142-3p, hsa-miR-143-5p, hsa-miR-324-5p, hsa-miR-3658, hsa-miR-3662, hsa-miR-3944-5p, hsa-miR-4255, hsa-miR-455-3p, hsa-miR-4712-3p, hsa-miR-4789-5p, hsa-miR-552-3p, hsa-miR-5683, hsa-miR-577, hsa-miR-6507-5p,
hsa-miR-7854-3p, hsa-miR-98-3p

microRNA set: MTFR1
